Organism: Homo sapiens
Source: miEAA, miRPathDB GO Molecular function mature

microRNAs (1):
hsa-miR-182-5p

microRNA set: adenyl-nucleotide exchange factor activity
